microRNA set: non-canonical Wnt signaling pathway via JNK cascade (GO:0038031)
Species: Mus musculus
Database: miEAA, GO Annotations indirect mature

microRNAs (16):
mmu-miR-124-3p, mmu-miR-139-5p, mmu-miR-1192, mmu-miR-1195, mmu-miR-126a-3p, mmu-miR-146a-5p, mmu-miR-206-3p, mmu-miR-3082-5p, mmu-miR-742-3p, mmu-miR-3113-5p, mmu-miR-654-3p, mmu-miR-26a-5p, mmu-miR-1a-3p, mmu-miR-804, mmu-miR-495-3p, mmu-miR-3089-5p
